Disease: Immunoglobulin A deficiency (disorder)
Species: Homo sapiens
Database: DisGeNET, all sources
UMLS: C0162538
Class: Disease or Syndrome

Score 0.3 or more (4):
CLEC16A, AHI1, IFIH1, PVT1

Score 0.1 to 0.3 (10):
- CD86 (CD86 molecule)
- EGR2 (early growth response 2)
- GATA3 (GATA binding protein 3)
- HLA-DQA1 (major histocompatibility complex, class II, DQ alpha 1)
- PTEN (phosphatase and tensin homolog)
- PTPN2 (protein tyrosine phosphatase non-receptor type 2)
- IKZF3 (IKAROS family zinc finger 3)
- FCRL3 (Fc receptor like 3)
- AFG2A (AAA ATPase AFG2A)
- LINC01991 (long independently transcribed non-coding RNA 1991)

Score below 0.1, mostly text-mined (58):
TNFRSF13B, HLA-DRB1, RBM45, IL10, CRP, HLA-DQB1, IL5, IL6, MSH5, TNF, LOC102723407, LOC102724971, AFP, PRDM1, C4A, C4B, MS4A1, CD40LG, CD79A, CTLA4, CYP21A2, DNTT, ETFA, FUT2, FUT3,
GH1, GNAO1, HLA-A, HLA-B, HLA-DPB1, HLA-DQB2, IGHA1, IGHG3, IL2, IL12RB1, LAIR1, MBL2, MBP, MUC1, NFATC1, RANGAP1, SYK, TGFB1, TGM2, TSHR, XBP1, TNFSF13, TNFSF13B, IGAD1, ICOSLG,
PTPN22, IGHV3OR16-7, IGHV3-69-1, TLR9, KRT20, LOC390714, C4B_2, LOC105379528
